Organism: Homo sapiens
Source: Enrichr library Rummagene transcription factors
Set type: gene sets mined from supplementary tables of open-access papers
Resource: https://rummagene.com/

Genes (35):
- DPY30 (dpy-30 histone methyltransferase complex regulatory subunit)
- DYDC1 (DPY30 domain containing 1)
- DYDC2 (DPY30 domain containing 2)
- E2F6 (E2F transcription factor 6)
- EED (embryonic ectoderm development)
- EZH1 (enhancer of zeste 1 polycomb repressive complex 2 subunit)
- EZH2 (enhancer of zeste 2 polycomb repressive complex 2 subunit)
- HCFC1 (host cell factor C1)
- HCFC2 (host cell factor C2)
- HDAC2 (histone deacetylase 2)
- HDAC9 (histone deacetylase 9)
- INO80C (INO80 complex subunit C)
- JARID2 (jumonji and AT-rich interaction domain containing 2)
- KANSL1 (KAT8 regulatory NSL complex subunit 1)
- KAT8 (lysine acetyltransferase 8)
- KDM6A (lysine demethylase 6A)
- KDM6B (lysine demethylase 6B)
- KMT2A (lysine methyltransferase 2A)
- KMT2B (lysine methyltransferase 2B)
- KMT2C (lysine methyltransferase 2C)
- KMT2D (lysine methyltransferase 2D)
- LAS1L (LAS1 like ribosome biogenesis factor)
- MAX (MYC associated transcriptional regulator X)
- MCRS1 (microspherule protein 1)
- MEN1 (menin 1)
- MGA (MAX dimerization protein MGA)
- NCOA6 (nuclear receptor coactivator 6)
- PAGR1 (PAXIP1 associated glutamate rich protein 1)
- PAXIP1 (PAX interacting protein 1)
- PELP1 (proline, glutamate and leucine rich protein 1)
- PHF20 (PHD finger protein 20)
- PRDM4 (PR/SET domain 4)
- PRMT5 (protein arginine methyltransferase 5)
- PRPF31 (pre-mRNA processing factor 31)
- RBBP4 (RB binding protein 4, chromatin remodeling factor)

Set: PMC9746906-jciinsight-7-156485-s140.pdf-5-CXXC1 CXXC1
Study: PMC9746906
